Disease: Perrault syndrome 7
Species: Mus musculus
Database: Alliance of Genome Resources disease annotations
Description: A Perrault syndrome that is characterized by sensorineural hearing loss and ovarian insufficiency in females and that has material basis in compound heterozygous or homozygous mutation in the DAP3 gene on chromosome 1q22.
Identifier: DOID:0061073
Synonyms: PRLTS7
Parent terms: is a Perrault syndrome
Evidence codes: IEA electronic annotation

Associated genes (1):
- Dap3 (death associated protein 3): implicated via orthology, IEA based on DAP3 (Hsa)
